Organism: Homo sapiens
Source: Enrichr library Rummagene transcription factors
Set type: gene sets mined from supplementary tables of open-access papers
Resource: https://rummagene.com/

Genes (18):
IRS1, SCD, STAT5A, PDK1, TSC2, INPP4B, TP53BP1, MAPK9, PGR, MAPK14, PARK7, RAD50, MAP2K1, TP53, GATA3, SMAD3, SRC, NFKB1

Set: PMC3921124-pone.0087610.s009.pdf-1-ESR1 ESR1
Study: PMC3921124
